Organism: Homo sapiens
Source: DSigDB
Evidence: approved drug, PubChem bioassay activity

Targets (11):
- FGFR3 (fibroblast growth factor receptor 3)
- KDR (kinase insert domain receptor)
- PDGFRB (platelet derived growth factor receptor beta)
- LCK (LCK proto-oncogene, Src family tyrosine kinase)
- FGFR1 (fibroblast growth factor receptor 1)
- FLT4 (fms related receptor tyrosine kinase 4)
- CSF1R (colony stimulating factor 1 receptor)
- ITK (IL2 inducible T cell kinase)
- KIT (KIT proto-oncogene, receptor tyrosine kinase)
- PDGFRA (platelet derived growth factor receptor alpha)
- FLT1 (fms related receptor tyrosine kinase 1)

Compound: Pazopanib hydrochloride
